Organism: Mus musculus
Source: MSigDB 2026.2.Mm, Mammalian Phenotype Ontology

Members (25):
- Aatf (apoptosis antagonizing transcription factor)
- Brf1 (BRF1, RNA polymerase III transcription initiation factor 90 kDa subunit)
- Dhx37 (DEAH-box helicase 37)
- Eif5b (eukaryotic translation initiation factor 5B)
- Ltv1 (LTV1 ribosome biogenesis factor)
- Mybbp1a (MYB binding protein (P160) 1a)
- Nepro
- Nsl1 (NSL1, MIS12 kinetochore complex component)
- Orc6 (origin recognition complex, subunit 6)
- Polr1a (polymerase (RNA) I polypeptide A)
- Polr1d (polymerase (RNA) I polypeptide D)
- Pomt2 (protein-O-mannosyltransferase 2)
- Pop5 (processing of precursor 5, ribonuclease P/MRP family (S. cerevisiae))
- Prpf4b (pre-mRNA processing factor 4B)
- Ranbp2 (RAN binding protein 2)
- Sars1 (seryl-tRNA synthetase 1)
- Snapc2 (small nuclear RNA activating complex, polypeptide 2)
- Srfbp1 (serum response factor binding protein 1)
- Srsf3 (serine and arginine-rich splicing factor 3)
- Taf1a (TATA-box binding protein associated factor, RNA polymerase I, A)
- Ticrr (TOPBP1-interacting checkpoint and replication regulator)
- Tmx2 (thioredoxin-related transmembrane protein 2)
- Usp36 (ubiquitin specific peptidase 36)
- Zfp407 (zinc finger protein 407)
- Zfp622 (zinc finger protein 622)

Gene set: MP_FAILURE_OF_BLASTOCYST_FORMATION
inability to form a blastocyst from a solid ball of cells known as a morula
Exact source: MP:0012129
